Organism: Homo sapiens
Source: Alliance of Genome Resources disease annotations
Evidence codes: IAGP association of genotype and phenotype

Associated genes (1):
- UQCRQ (ubiquinol-cytochrome c reductase complex III subunit VII): implicated, IAGP

Disease: mitochondrial complex III deficiency nuclear type 4
A mitochondrial complex III deficiency that has material basis in homozygous mutation in the UQCRQ gene on chromosome 5q31.
Identifier: DOID:0080113
Synonyms: MC3DN4; UQCRQ-RELATED CONDITION
Parent terms: is a mitochondrial complex III deficiency
